# Increased microtubule overlap length in bundles during mitotic interphase:

Organism: Schizosaccharomyces pombe
Source: PomBase single-locus phenotype annotations

A physical cellular phenotype in which cells contain interphase microtubule bundles with microtubule overlaps longer than normal.

Genes whose perturbation gives this phenotype (1):
- mto2 (gamma tubulin complex linker Mto2): mto2delta (deletion, microscopy) PMID:15837798

Identifier: FYPO:0007980
Parent terms: is a abnormal microtubule bundle
